Set: GOBP_DAMP_CATABOLIC_PROCESS
Species: Mus musculus
Database: MSigDB 2026.2.Mm, GO biological process
Description: dAMP catabolic process
Exact source: GO:0046059

Members (7):
- Nt5c (5',3'-nucleotidase, cytosolic)
- Xdh (xanthine dehydrogenase)
- Urah (urate (5-hydroxyiso-) hydrolase)
- Pnp (purine-nucleoside phosphorylase)
- Uox (urate oxidase)
- Ada (adenosine deaminase)
- Nt5c1a (5'-nucleotidase, cytosolic IA)
